# DNA polymerase III complex

Organism: Dictyostelium discoideum
Source: Gene Ontology annotations
Aspect: cellular component
Evidence codes: ISS sequence or structural similarity

The DNA polymerase III holoenzyme is a complex that contains 10 different types of subunits. These subunits are organized into 3 functionally essential sub-assemblies: the pol III core, the beta sliding clamp processivity factor and the clamp-loading complex. The pol III core carries out the polymerase and the 3'-5' exonuclease proofreading activities. The polymerase is tethered to the template via the sliding clamp processivity factor. The clamp-loading complex assembles the beta processivity factor onto the primer template and plays a central role in the organization and communication at the replication fork.

Genes annotated directly (1):
- rpc9 (RNA polymerase III subunit): part of, ISS

Identifier: GO:0009360
Synonyms: DNA polymerase III holoenzyme complex
Parent terms: is a DNA polymerase complex
